Cell type: Osteoblast
Species: Homo sapiens
Database: xCell

Signature 1 from FANTOM (41):
- IL26 (interleukin 26)
- XPOT (exportin for tRNA)
- DYNC1LI2 (dynein cytoplasmic 1 light intermediate chain 2)
- MFAP3 (microfibril associated protein 3)
- COMP (cartilage oligomeric matrix protein)
- COPS7A (COP9 signalosome subunit 7A)
- DHX32 (DEAH-box helicase 32 (putative))
- DCTD (dCMP deaminase)
- MUL1 (mitochondrial E3 ubiquitin protein ligase 1)
- LRRC15 (leucine rich repeat containing 15)
- COL14A1 (collagen type XIV alpha 1 chain)
- LIN7C (lin-7 cell polarity scaffold C)
- MAB21L2 (mab-21 like 2)
- NUDT9 (nudix hydrolase 9)
- GRSF1 (G-rich RNA sequence binding factor 1)
- CBY1 (chibby 1, beta catenin antagonist)
- PRELP (proline and arginine rich end leucine rich repeat protein)
- LAPTM4A (lysosomal protein transmembrane 4 alpha)
- RPS6KC1 (ribosomal protein S6 kinase C1)
- EBF2 (EBF transcription factor 2)
- STARD7 (StAR related lipid transfer domain containing 7)
- IBSP (integrin binding sialoprotein)
- MYOZ2 (myozenin 2)
- UNC119B (unc-119 lipid binding chaperone B)
- TM2D3 (TM2 domain containing 3)
- HACL2 (2-hydroxyacyl-CoA lyase 2)
- APPBP2 (amyloid beta precursor protein binding protein 2)
- TMEM50A (transmembrane protein 50A)
- DOLK (dolichol kinase)
- ICMT (isoprenylcysteine carboxyl methyltransferase)
- UBE2L3 (ubiquitin conjugating enzyme E2 L3)
- EPYC (epiphycan)
- EIF2S2 (eukaryotic translation initiation factor 2 subunit beta)
- BMPR1A (bone morphogenetic protein receptor type 1A)
- KIF3B (kinesin family member 3B)
- RNF121 (ring finger protein 121)
- SGCG (sarcoglycan gamma)
- ITGA8 (integrin subunit alpha 8)
- ATG9A (autophagy related 9A)
- C5orf15 (chromosome 5 open reading frame 15)
- PAPPA2 (pappalysin 2)

Signature 2 from FANTOM (38):
LIN7C PSMB5 UNC119B ITGA8 IBSP TM2D3 GRSF1 KIF3B MFAP3 RNF121 DYNC1LI2 IL26 SGCG HTR2A EIF4E2 YIPF6 PAPPA2 APPBP2 MYOZ2 EPYC ICMT CBY1 LRRC15 FRMPD4 UBE2L3
MAB21L2 BMPR1A FAM168B COL14A1 YME1L1 RPS6KC1 EBF2 NPLOC4 STARD7 HACL2 XPOT ARCN1 FTO

Signature 3 from FANTOM (60):
AMOTL2, APPBP2, ARCN1, ATG9A, BMPR1A, C5orf15, CBY1, CCDC47, COL14A1, COMP, COPS7A, DCTD, DHX32, DOLK, DPY19L4, DYNC1LI2, EBF2, EIF2S2, EPYC, FAM168B, FRMPD4, FTO, GRSF1, HACL2, HLCS,
IBSP, ICMT, IFT54, IL26, ITGA8, KCMF1, KIF3B, LAPTM4A, LIN7C, LRRC15, MAB21L2, MFAP3, MKRN2, MUL1, MYOZ2, NPLOC4, NUDT9, PAPPA2, PRELP, PSMB5, RNF121, RPS6KC1, SGCD, SGCG, STARD7,
TM2D3, TMEM185B, TMEM50A, TRIM32, UBE2L3, UNC119B, XPOT, YAP1, YME1L1, ZNF629

Signature 1 from HPCA (35):
ABCF2 ACTG1 ARL6IP4 ARPC1A CBY1 CCKAR CHMP2A CUEDC2 EIF3G EXTL1 FIBP FIP1L1 FOXC2 GDF5 GGCX GLT8D1 GLUD1 H1-1 IFT46 LONP1 MAB21L2 NFATC4 PCDHGA11 PGK1 RHOA
RNF41 SFXN3 SLC9A5 SSNA1 TMED9 TMEM222 TRPC4AP TUB TXNL4A ZNF16

Signature 2 from HPCA (16):
ABCF2, LONP1, PCDHGA11, EXTL1, RHOA, GDF5, ZNF16, GGCX, ARL6IP4, CHMP2A, NFATC4, TMEM222, FIBP, TXNL4A, CUEDC2, MAB21L2

Signature 3 from HPCA (61):
- ARPC1A (actin related protein 2/3 complex subunit 1A)
- GLT8D1 (glycosyltransferase 8 domain containing 1)
- ABCF2 (ATP binding cassette subfamily F member 2)
- FIBP (FGF1 intracellular binding protein)
- FOXC2 (forkhead box C2)
- TMED9 (transmembrane p24 trafficking protein 9)
- MTCH1 (mitochondrial carrier 1)
- MAB21L2 (mab-21 like 2)
- BRIP1 (BRCA1 interacting DNA helicase 1)
- C12orf43 (chromosome 12 open reading frame 43)
- HSPB7 (heat shock protein family B (small) member 7)
- PCDHGA11 (protocadherin gamma subfamily A, 11)
- PGK1 (phosphoglycerate kinase 1)
- LMOD1 (leiomodin 1)
- SSR1 (signal sequence receptor subunit 1)
- ABCB9 (ATP binding cassette subfamily B member 9)
- AP2S1 (adaptor related protein complex 2 subunit sigma 1)
- SFXN3 (sideroflexin 3)
- SNUPN (snurportin 1)
- ZNF768 (zinc finger protein 768)
- EXOC7 (exocyst complex component 7)
- RHOA (ras homolog family member A)
- CCKAR (cholecystokinin A receptor)
- SNX17 (sorting nexin 17)
- EIF6 (eukaryotic translation initiation factor 6)
- CUEDC2 (CUE domain containing 2)
- LONP1 (lon peptidase 1, mitochondrial)
- GGCX (gamma-glutamyl carboxylase)
- AKR7A2 (aldo-keto reductase family 7 member A2)
- COX7A2L (cytochrome c oxidase subunit 7A2 like)
- CBY1 (chibby 1, beta catenin antagonist)
- ACTG1 (actin gamma 1)
- ATF6B (activating transcription factor 6 beta)
- DRG2 (developmentally regulated GTP binding protein 2)
- ZNF16 (zinc finger protein 16)
- TXNL4A (thioredoxin like 4A)
- PARK7 (Parkinsonism associated deglycase)
- PRDM11 (PR/SET domain 11)
- RNF41 (ring finger protein 41)
- IFT46 (intraflagellar transport 46)
- DPAGT1 (dolichyl-phosphate N-acetylglucosaminephosphotransferase 1)
- SSNA1 (SS nuclear autoantigen 1)
- EIF3G (eukaryotic translation initiation factor 3 subunit G)
- H1-1 (H1.1 linker histone, cluster member)
- SLC9A5 (solute carrier family 9 member A5)
- ARL6IP4 (ARF like GTPase 6 interacting protein 4)
- EPN1 (epsin 1)
- TRPC4AP (transient receptor potential cation channel subfamily C member 4 associated protein)
- IARS1 (isoleucyl-tRNA synthetase 1)
- HARS1 (histidyl-tRNA synthetase 1)
- FIP1L1 (factor interacting with PAPOLA and CPSF1)
- CHMP2A (charged multivesicular body protein 2A)
- TUB (TUB bipartite transcription factor)
- GDF5 (growth differentiation factor 5)
- EXTL1 (exostosin like glycosyltransferase 1)
- ZFPL1 (zinc finger protein like 1)
- CPSF7 (cleavage and polyadenylation specific factor 7)
- GLUD1 (glutamate dehydrogenase 1)
- KIF22 (kinesin family member 22)
- NFATC4 (nuclear factor of activated T cells 4)
- TMEM222 (transmembrane protein 222)
